PD232755
Homo sapiens, Probes & Drugs

Targets (7):
- ALDH1A1 (aldehyde dehydrogenase 1 family member A1): biochemical pActivity 4.65
- FTL (ferritin light chain): biochemical pActivity 4.55
- HTT (huntingtin): biochemical pActivity 4.95
- L3MBTL1 (L3MBTL histone methyl-lysine binding protein 1): biochemical pActivity 5.5
- MAPK1 (mitogen-activated protein kinase 1): biochemical pActivity 4.7
- MAPT (microtubule associated protein tau): biochemical pActivity 4.72
- RORC (RAR related orphan receptor C): biochemical pActivity 4.75
